BIOCARTA_CBL_PATHWAY
Mus musculus, MSigDB 2026.2.Mm, BioCarta pathways

CBL mediated ligand-induced downregulation of EGF receptors. As with many cell-surface receptors, activation of the EGF receptor can result in receptor internalization through receptor-mediated endocytosis, desensitizing further receptor signaling. This process requires clathrin and occurs in clathrin-coated pits, which pinch off from the plasma membrane to form vesicles that move to the early endosome. From the early endosome, receptors can either be recycled back to the cell surface, or they can move through the late endosome to the lysosome for proteolytic degradation. The sorting of receptors in the early endosome for degradation requires the tyrosine kinase activity of activated growth factor receptor, and involves ubiquitination of the receptor. Targeting of receptors for degradation requires members of the Cbl gene family. Cbl proteins bind to tyrosine phosphorylated EGF receptor, and are E3 ubiquitination ligases that label receptor for degradation. Cbl also recruits Cin85 to the receptor complex, and blocking Cin85 interaction blocks receptor internalization and degradation. Endophilins are also a member of this receptor-bound protein complex. In its role as a ubiquitin ligase and docking protein, Cbl desensitizes EGF signaling and also opposes cellular proliferation induced by EGF. EGF activation also appears to activate the tyrosine kinase Src, which phosphorylates Cbl, and helps to activate the ubiquitination and degradation of EGF receptor. PKC activation and threonine phosphorylation of the EGF receptor can induce heterologous receptor internalization, but opposes Cbl-mediated receptor degradation. PKC phosphorylated receptors are sorted for recycling to the cell surface, and directed away from the late endosome and proteosome. Other growth factor receptors are regulated in a similar manner, including the PDGF receptor, HGF receptor and the CSF-1 receptor, indicating that this is a fairly general regulatory mechanism. The importance of Cbl in the down-regulation of growth factor signaling means that it will have an important role in cellular transformation and the development and treatment of cancer.

Members (11):
Cbl, Csf1r, Egf, Egfr, Grb2, Met, Pdgfra, Prkca, Prkcb, Sh3glb1, Sh3kbp1
